exocrine pancreas development (GO:0031017)
Homo sapiens, miEAA, GO Annotations indirect mature

microRNAs (11):
- hsa-miR-1253
- hsa-miR-3161
- hsa-miR-409-3p
- hsa-miR-423-5p
- hsa-miR-451b
- hsa-miR-4649-5p
- hsa-miR-4767
- hsa-miR-6076
- hsa-miR-651-3p
- hsa-miR-6729-5p
- hsa-miR-6797-3p
